Organism: Homo sapiens
Source: Harmonizome dataset Sanger Dependency Map Cancer Cell Line Proteomics
Set type: cell line
Association: gene-cell line associations by differential expression of genes across cell lines
Measurement: protein expression by mass spectrometry

Higher abundance (97):
TPM1, P4HA2, HLA-H, COL8A1, FMR1, PIR, AP2B1, MED17, COL6A2, ITGA5, JPH2, DNM1, FUCA2, PPIC, PDIA3, CALR, TGFBI, HLA-A, ERAP2, HLA-C, RP2, GLG1, SNTB2, P3H1, PPP1R18,
LRRC8D, TPM2, MOSPD2, VWA1, SSR4, SLC7A3, NCSTN, BTN2A1, SSR1, SPARC, HLA-B, ISG15, CD276, PPIB, BAZ2A, PRDX4, ULBP2, TJP3, OAS3, TAPBP, COL18A1, PML, MMP14, MARK3, MFGE8,
EDIL3, SH2D3C, COL5A1, PLOD1, GGH, STX12, MCM3AP, RABL3, PRRC1, QSER1, ARMCX3, PLP2, VMA21, OFD1, L1CAM, DNAJB11, PLBD2, TAP1, MCAM, HEXB, B2M, GNAI3, ATP6AP1, GNB1, SAMHD1,
LMF2, LAMP2, P4HA1, MRPL3, ELOVL1, MECP2, COMT, AP2A1, PLAUR, CRTAP, HELZ, RAB23, ATP6AP2, THBS1, COL6A1, TAP2, CD99, HEXA, TSPYL1, SDF2L1, GOPC, GBA1

Lower abundance (97):
ORC2 WAS ISCA1 CDC42BPA CCS TNS3 VPS25 BID FXN RREB1 LOC105376171 EIF2AK4 CAB39 CGNL1 RPIA UBLCP1 THOC3 AMIGO2 DLGAP4 CNOT6L DCTPP1 RIPK1 ACSS1 MAOA BLM
NCAPG GTF2E1 ZBTB33 KIF1A ZNF280C LYRM4 BAG2 FASTKD2 AKAP8 POLRMT TM7SF3 PSMG2 NOP14 ERO1B TRMT2B RNASEH2C CDS2 PATL1 CPSF4 LOC100421265 WDR55 STARD9 MACF1 NME2 TSPYL5
BAG5 DPY19L1 ASCC2 CISD3 INPP5F RAD23A PPP4R1 CDKN1B IWS1 PDCL3 MGST1 PPAT CD9 TBC1D13 HEMK2 COG6 PCNP AFG2A TWF2 WDR76 CHMP2A SUPT20HL1 RNF20 METAP2 NIT2
STRIP1 ITPA NME1 TBCD METAP1 IGF2BP3 HYPK LINC00919 EED TSEN34 PTRHD1 PRPS1 FASTKD5 INTS4 SETD3 OTUB1 MCL1 PPP4C PNPO DAAM1 MUC16 WASF1

Gene set: KALS-1
Link: https://cellmodelpassports.sanger.ac.uk/passports/SIDM00613
